Abnormal Microglial Cell Morphology MP:0000136
Mus musculus, Enrichr library MGI Mammalian Phenotype Level 4 2024

Set type: genes associated with a phenotype
Resource: http://www.informatics.jax.org/

Genes (34):
- Abcd1 (ATP-binding cassette, sub-family D member 1)
- Abcd2 (ATP-binding cassette, sub-family D member 2)
- Acbd5 (acyl-Coenzyme A binding domain containing 5)
- Acp2 (acid phosphatase 2, lysosomal)
- Arsa (arylsulfatase A)
- Arsg (arylsulfatase G)
- Cd200 (CD200 molecule)
- Cd81 (CD81 antigen)
- Clp1 (CLP1, cleavage and polyadenylation factor I subunit)
- Cntf (ciliary neurotrophic factor)
- Csf1 (colony stimulating factor 1 (macrophage))
- Ctsd (cathepsin D)
- Cx3cr1 (C-X3-C motif chemokine receptor 1)
- Galc (galactosylceramidase)
- Hoxb8 (homeobox B8)
- Idua (iduronidase, alpha-L)
- Il18 (interleukin 18)
- Il34 (interleukin 34)
- Il4 (interleukin 4)
- Il4ra (interleukin 4 receptor, alpha)
- Il6 (interleukin 6)
- INS
- Kcna5 (potassium voltage-gated channel, shaker-related subfamily, member 5)
- Kcnk13 (potassium channel, subfamily K, member 13)
- Ldlr (low density lipoprotein receptor)
- Mir592 (microRNA 592)
- Neu1 (neuraminidase 1)
- Plp1 (proteolipid protein (myelin) 1)
- Ptpn6 (protein tyrosine phosphatase, non-receptor type 6)
- Spp1 (secreted phosphoprotein 1)
- Spi1 (Spi-1 proto-oncogene)
- Sumf1 (sulfatase modifying factor 1)
- Susd4 (sushi domain containing 4)
- Tyrobp (TYRO protein tyrosine kinase binding protein)
